Transcription factor: Hsf1 (heat shock factor 1)
Species: Mus musculus
Database: DoRothEA
Confidence scale: A (highest, curated) to E (lowest, predicted from motifs or co-expression)

Confidence B, negative mode of regulation (1):
- Bag3 (BCL2-associated athanogene 3)

Confidence B, positive mode of regulation (12):
- Nadk (NAD kinase)
- Stip1 (stress-induced phosphoprotein 1)
- Hspa4 (heat shock protein family A (Hsp70) member 4)
- Nat3 (N-acetyltransferase 3)
- Mknk2 (MAP kinase-interacting serine/threonine kinase 2)
- Hspa1a (heat shock protein family A (Hsp70) member 1A)
- Nat1 (N-acetyl transferase 1)
- Hpcal1 (hippocalcin-like 1)
- Hspa1b (heat shock protein family A (Hsp70) member 1B)
- Ubb (ubiquitin B)
- Nat2 (N-acetyltransferase 2 (arylamine N-acetyltransferase))
- Dnah17 (dynein, axonemal, heavy chain 17)
